# PC(20:4(8Z,11Z,14Z,17Z)/18:4(6Z,9Z,12Z,15Z))

Organism: Homo sapiens
Source: Harmonizome dataset HMDB Metabolites of Enzymes
Set type: metabolite
Association: protein-metabolite associations by manual literature curation
Measurement: association by literature curation

Genes (77):
LRAT, LPCAT2, ATP11B, PLB1, ATP10A, CHKA, PLA2G2E, PLA2G4D, ATP10B, CEPT1, PLD1, PEBP4, PLA2G10, SCGB1A1, LPCAT1, PLA2G3, ATP11A, ABCB4, PLA2G2A, ATP8A2, ATP8B1, PNPLA6, ARFGAP1, ATP9A, ATP8B2,
PLA2G2D, APOA5, PLTP, PLA2G1B, PLSCR5, PLA2G2F, PLSCR1, ATP8B3, PLA2G12B, PITPNA, PLD4, ATP8A1, PCTP, LYPLA2, PLA2G2C, PITPNM1, SGMS2, PLA2G4F, PLA2G15, PLA2G6, PLA2G12A, PLSCR4, PLD6, ATP8B4, PTDSS1,
PITPNB, PLD3, BDH1, PITPNM3, ATP10D, PLA2G4C, PLD2, CHPT1, LYPLA1, PEMT, PLSCR2, CLC, PLA2G5, PLSCR3, PLA2G4B, MOGAT2, PITPNM2, PLA2G4E, PLA2G4A, LCAT, PEBP1, PCYT1B, LPCAT3, PCYT1A, PLCD3,
ATP11C, SGMS1

Link: http://www.hmdb.ca/metabolites/HMDB08470
